humeroradial synostosis
Rattus norvegicus, Rat Genome Database disease ontology annotations

A synostosis that is characterized by uni- or bilateral fusion of the humerus and radius bones at the elbow level, with or without associated ulnar and carpal/metacarpal deficiency, leading to loss of elbow motion and, in many cases, functional arm incapacity.

Identifier: DOID:0060467
Synonyms: humero-radial fusion; humero-radial synostosis; Ramer Ladda syndrome
Parent terms: is a synostosis
Evidence codes: ISO sequence orthology

Genes annotated directly (1):
- Fgfr2 (fibroblast growth factor receptor 2): ISO from ClinVar PMID:10067911
